# PMC6547541-13059 2019 1713 MOESM2 ESM.xlsx-Eig DN-Unnamed 42

Organism: Homo sapiens
Source: Enrichr library Rummagene signatures
Set type: gene sets mined from supplementary tables of open-access papers
Resource: https://rummagene.com/

Labelled down (95):
- TRIM31 (tripartite motif containing 31)
- TM4SF1 (transmembrane 4 L six family member 1)
- SMAD1 (SMAD family member 1)
- MMP14 (matrix metallopeptidase 14)
- SERPINB1 (serpin family B member 1)
- POLD4 (DNA polymerase delta 4, accessory subunit)
- PRDM16 (PR/SET domain 16)
- SPTBN5 (spectrin beta, non-erythrocytic 5)
- FZD5 (frizzled class receptor 5)
- REEP6 (receptor accessory protein 6)
- TPST2 (tyrosylprotein sulfotransferase 2)
- TLR3 (toll like receptor 3)
- PSMB10 (proteasome 20S subunit beta 10)
- MET (MET proto-oncogene, receptor tyrosine kinase)
- UBA7 (ubiquitin like modifier activating enzyme 7)
- GFUS (GDP-L-fucose synthase)
- WWC1 (WW and C2 domain containing 1)
- TARBP2 (TARBP2 subunit of RISC loading complex)
- LYN (LYN proto-oncogene, Src family tyrosine kinase)
- MPST (mercaptopyruvate sulfurtransferase)
- PLA2G1B (phospholipase A2 group IB)
- MYO1C (myosin IC)
- PIEZO1 (piezo type mechanosensitive ion channel component 1 (Er blood group))
- SLC26A9 (solute carrier family 26 member 9)
- OTUD7B (OTU deubiquitinase 7B)
- OCLN (occludin)
- RNF144B (ring finger protein 144B)
- ODAM (odontogenic, ameloblast associated)
- SRPK1 (SRSF protein kinase 1)
- IL1R2 (interleukin 1 receptor type 2)
- TST (thiosulfate sulfurtransferase)
- SLC19A1 (solute carrier family 19 member 1)
- NINJ1 (ninjurin 1)
- TCIRG1 (T cell immune regulator 1, ATPase H+ transporting V0 subunit a3)
- TNFRSF10A (TNF receptor superfamily member 10a)
- RHOD (ras homolog family member D)
- MERTK (MER proto-oncogene, tyrosine kinase)
- JUN (Jun proto-oncogene, AP-1 transcription factor subunit)
- NET1 (neuroepithelial cell transforming 1)
- RHOU (ras homolog family member U)
- RIPK3 (receptor interacting serine/threonine kinase 3)
- ITPRID2 (ITPR interacting domain containing 2)
- TCF3 (transcription factor 3)
- TNFRSF10D (TNF receptor superfamily member 10d)
- LTF (lactotransferrin)
- TJP1 (tight junction protein 1)
- FBP1 (fructose-bisphosphatase 1)
- RBPJ (recombination signal binding protein for immunoglobulin kappa J region)
- TBC1D16 (TBC1 domain family member 16)
- WDR77 (WD repeat domain 77)
- SMARCD2 (SWI/SNF related BAF chromatin remodeling complex subunit D2)
- OVOL1 (ovo like transcriptional repressor 1)
- TTC7A (tetratricopeptide repeat domain 7A)
- PBLD (phenazine biosynthesis like protein domain containing)
- SMARCD1 (SWI/SNF related BAF chromatin remodeling complex subunit D1)
- VTN (vitronectin)
- NPAS2 (neuronal PAS domain protein 2)
- SMO (smoothened, frizzled class receptor)
- TANC1 (tetratricopeptide repeat, ankyrin repeat and coiled-coil containing 1)
- TNFRSF10B (TNF receptor superfamily member 10b)
- TET3 (tet methylcytosine dioxygenase 3)
- SPRY1 (sprouty RTK signaling antagonist 1)
- PDP1 (pyruvate dehydrogenase phosphatase catalytic subunit 1)
- PTPRH (protein tyrosine phosphatase receptor type H)
- MICA (MHC class I polypeptide-related sequence A)
- SMAD6 (SMAD family member 6)
- UGT1A6 (UDP glucuronosyltransferase family 1 member A6)
- TGIF2 (TGFB induced factor homeobox 2)
- SNX33 (sorting nexin 33)
- PPARD (peroxisome proliferator activated receptor delta)
- RRAD (RRAD, Ras related glycolysis inhibitor and calcium channel regulator)
- TCEA3 (transcription elongation factor A3)
- NME1-NME2 (NME1-NME2 readthrough)
- KIF1C (kinesin family member 1C)
- VWA2 (von Willebrand factor A domain containing 2)
- SERPINA3 (serpin family A member 3)
- NEDD4L (NEDD4 like E3 ubiquitin protein ligase)
- MGAT5 (alpha-1,6-mannosylglycoprotein 6-beta-N-acetylglucosaminyltransferase)
- HMGA1 (high mobility group AT-hook 1)
- PPRC1 (PPARG related coactivator 1)
- RASGRP3 (RAS guanyl releasing protein 3)
- YAP1 (Yes1 associated transcriptional regulator)
- MICB (MHC class I polypeptide-related sequence B)
- NME2P1 (NME2 pseudogene 1)
- ZYX (zyxin)
- TRPM4 (transient receptor potential cation channel subfamily M member 4)
- ONECUT1 (one cut homeobox 1)
- LMO4 (LIM domain only 4)
- SMPDL3B (sphingomyelin phosphodiesterase acid like 3B)
- NGEF (neuronal guanine nucleotide exchange factor)
- SLC41A1 (solute carrier family 41 member 1)
- NME2 (NME/NM23 nucleoside diphosphate kinase 2)
- TNFRSF10C (TNF receptor superfamily member 10c)
- NRG4 (neuregulin 4)
- TPD52L1 (TPD52 like 1)

Study: PMC6547541
